# mast cell chemotaxis

Organism: Canis lupus familiaris
Source: Gene Ontology annotations
Aspect: biological process
Evidence codes: IEA electronic annotation

The movement of a mast cell in response to an external stimulus.

Genes annotated directly (1):
- KIT (KIT proto-oncogene, receptor tyrosine kinase): involved in, IEA

Identifier: GO:0002551
Parent terms: is a leukocyte chemotaxis; is a mast cell migration
